Organism: Xenopus laevis
Source: Gene Ontology annotations
Aspect: molecular function
Evidence codes: IEA electronic annotation; ISS sequence or structural similarity

Genes annotated directly (4):
- stt3a.L (STT3A, subunit of the oligosaccharyltransferase complex (catalytic) L homeolog): enables, IEA; ISS
- stt3b.L (STT3B, catalytic subunit of the oligosaccharyltransferase complex L homeolog): enables, IEA
- stt3a.S (STT3A, subunit of the oligosaccharyltransferase complex (catalytic) S homeolog): enables, IEA
- stt3b.S (STT3B, catalytic subunit of the oligosaccharyltransferase complex S homeolog): enables, IEA

GO term: dolichyl-diphosphooligosaccharide-protein glycotransferase activity
Catalysis of the reaction: dolichyl diphosphooligosaccharide + protein L-asparagine = dolichyl diphosphate + a glycoprotein with the oligosaccharide chain attached by glycosylamine linkage to protein L-asparagine.
Identifier: GO:0004579
Synonyms: asparagine N-glycosyltransferase activity; dolichyl-diphosphooligosaccharide-protein glycosyltransferase activity; dolichyl-diphosphooligosaccharide:protein-L-asparagine oligopolysaccharidotransferase activity; dolichyldiphosphooligosaccharide-protein glycosyltransferase activity; dolichyldiphosphooligosaccharide-protein oligosaccharyltransferase activity; dolichyldiphosphoryloligosaccharide-protein oligosaccharyltransferase activity
Parent terms: is a oligosaccharyl transferase activity
